Organism: Homo sapiens
Source: DisGeNET, all sources
Class: Finding

Score 0.1 to 0.3 (93):
ACP5, ADA, AGA, ACAN, ALPL, ATP7A, BGN, BMP1, CFAP410, RUNX2, SERPINH1, COL1A1, COL1A2, COL2A1, COL9A1, COL9A2, COL9A3, COL10A1, COL11A1, COL11A2, COMP, CSF1R, SLC26A2, EXTL3, FGFR1,
FGFR3, FLNA, FLNB, GALNS, GLB1, GPX4, GUSB, HSPG2, IDH1, IDH2, KCNJ8, KIF22, LBR, LRP5, LTBP3, SMAD4, MATN3, MMP13, TONSL, DDR2, OCRL, PCYT1A, PLOD2, PMM2, PPIB,
PTH1R, PYCR1, RMRP, TRAPPC2, SFRP4, SPARC, WNT1, CCN6, PLOD3, PAPSS2, TRIP11, EIF2AK3, SEC24D, HDAC6, ABCC9, EXOC6B, COG4, SLC25A24, SMARCAL1, MBTPS2, NANS, DYM, SLC29A3, UFSP2, KLHL7,
TRPV4, FKBP10, XYLT1, XYLT2, P3H1, DDRGK1, RAB33B, LOXL3, RSPRY1, SLC39A13, GORAB, IFT43, CANT1, B3GALT6, ASXL1, TAPT1, IFITM5, RNU4ATAC

Disease: Platyspondyly
UMLS: C1844704
